androsterone dehydrogenase [NAD(P)+] activity
Homo sapiens, Gene Ontology annotations

Catalysis of the reaction: NAD(P)+ + androsterone = NAD(P)H + H+ + 5-alpha-androstane-3,17-dione.

Identifier: GO:0047023
Parent terms: is a steroid dehydrogenase activity, acting on the CH-OH group of donors, NAD or NADP as acceptor
Aspect: molecular function
Evidence codes: EXP inferred from experiment; IBA biological aspect of ancestor; IDA direct assay; IEA electronic annotation

Genes annotated directly (9):
- AKR1C1 (aldo-keto reductase family 1 member C1): enables, EXP PMID:10998348; IEA; IBA
- AKR1C2 (aldo-keto reductase family 1 member C2): enables, EXP PMID:10998348; EXP PMID:9716498; IEA; IBA
- AKR1C3 (aldo-keto reductase family 1 member C3): enables, IDA PMID:16983398; IBA; IEA
- AKR1C4 (aldo-keto reductase family 1 member C4): enables, EXP PMID:10998348; IDA PMID:21851338; EXP PMID:7650035; IEA; 1 more
- AKR1C8 (aldo-keto reductase family 1 member C8): enables, IEA
- DHRS9 (dehydrogenase/reductase 9): enables, IDA PMID:11294878; EXP PMID:29541409; IEA; IBA
- HSD17B6 (hydroxysteroid 17-beta dehydrogenase 6): enables, IDA PMID:10896656; IDA PMID:11360992; IEA
- RDH16 (retinol dehydrogenase 16): enables, EXP PMID:12534290; EXP PMID:29541409; IDA PMID:9677409; IEA
- RDH5 (retinol dehydrogenase 5): enables, EXP PMID:29541409; IDA PMID:9931293; IEA
